Organism: Homo sapiens
Source: Enrichr library Rummagene kinases
Set type: gene sets mined from supplementary tables of open-access papers
Resource: https://rummagene.com/

Genes (71):
ABCC3, ABRAXAS1, AKR1C1, AKR1C2, AKR1C3, AKR1C4, ASNS, ASS1, ATF4, ATXN1, BAIAP2L1, CCNB1IP1, CD55, CEP57, CHAC1, CLGN, CLIC4, CORO2A, CREB5, CREBRF, CYP1A1, DDIT3, DDIT4, DTNA, DYRK1B,
EDA2R, EID3, EIF4A2, EPHA4, ERN1, GABARAPL1, GABARAPL3, GDF15, GPNMB, HDAC5, HERPUD1, HMOX1, JMY, KDM5B, KLF7, LETMD1, MAP1B, ME1, NPC2, NR1D1, NUPR1, PCK2, PER3, PHGDH, PNRC1,
PRSS8, PSAT1, PTCH1, RAP1GAP, RHOQ, RRAGD, SEL1L3, SLC43A1, SLC48A1, SLC6A9, SLC7A11, SPRY1, TMPRSS13, TP53INP1, ULBP1, ULBP2, ULBP3, VEGFA, YPEL2, ZFAND1, ZNF277

Set: PMC8933915-12935 2022 2542 MOESM8 ESM.xlsx-MET GS-SAM MET
Study: PMC8933915
